# organophosphate catabolic process

Organism: Homo sapiens
Source: Harmonizome dataset GO Biological Process Annotations 2015
Set type: biological process

The chemical reactions and pathways resulting in the breakdown of organophosphates, any phosphate-containing organic compound. (Gene Ontology, GO_0046434)

Genes (117):
- ABHD12 (abhydrolase domain containing 12, lysophospholipase)
- ADA (adenosine deaminase)
- AMPD3 (adenosine monophosphate deaminase 3)
- ANGPTL3 (angiopoietin like 3)
- APOA2 (apolipoprotein A2)
- ASPDH (aspartate dehydrogenase domain containing)
- CAT (catalase)
- CNP (2',3'-cyclic nucleotide 3' phosphodiesterase)
- DCTPP1 (dCTP pyrophosphatase 1)
- DERA (deoxyribose-phosphate aldolase)
- DNPH1 (2'-deoxynucleoside 5'-phosphate N-hydrolase 1)
- DUT (deoxyuridine triphosphatase)
- ENPP1 (ectonucleotide pyrophosphatase/phosphodiesterase 1)
- ENPP2 (ectonucleotide pyrophosphatase/phosphodiesterase 2)
- ENPP3 (ectonucleotide pyrophosphatase/phosphodiesterase 3)
- ENPP7 (ectonucleotide pyrophosphatase/phosphodiesterase 7)
- ENTPD1 (ectonucleoside triphosphate diphosphohydrolase 1)
- ENTPD2 (ectonucleoside triphosphate diphosphohydrolase 2)
- ENTPD3 (ectonucleoside triphosphate diphosphohydrolase 3)
- ENTPD4 (ectonucleoside triphosphate diphosphohydrolase 4)
- G6PD (glucose-6-phosphate dehydrogenase)
- GALT (galactose-1-phosphate uridylyltransferase)
- GDA (guanine deaminase)
- GLYR1 (glyoxylate reductase 1 homolog)
- GPD1 (glycerol-3-phosphate dehydrogenase 1)
- GPD1L (glycerol-3-phosphate dehydrogenase 1 like)
- GPX1 (glutathione peroxidase 1)
- H6PD (hexose-6-phosphate dehydrogenase/glucose 1-dehydrogenase)
- HIBADH (3-hydroxyisobutyrate dehydrogenase)
- HINT1 (histidine triad nucleotide binding protein 1)
- HPRT1 (hypoxanthine phosphoribosyltransferase 1)
- IMPA1 (inositol monophosphatase 1)
- IMPA2 (inositol monophosphatase 2)
- INPP5E (inositol polyphosphate-5-phosphatase E)
- INPP5F (inositol polyphosphate-5-phosphatase F)
- INPP5K (inositol polyphosphate-5-phosphatase K)
- ITPA (inosine triphosphatase)
- LIPC (lipase C, hepatic type)
- LIPG (lipase G, endothelial type)
- MBD4 (methyl-CpG binding domain 4, DNA glycosylase)
- MGAT1 (alpha-1,3-mannosyl-glycoprotein 2-beta-N-acetylglucosaminyltransferase)
- MLYCD (malonyl-CoA decarboxylase)
- MPG (N-methylpurine DNA glycosylase)
- MTMR2 (myotubularin related protein 2)
- MTMR7 (myotubularin related protein 7)
- MUTYH (mutY DNA glycosylase)
- NAPEPLD (N-acyl phosphatidylethanolamine phospholipase D)
- NT5C (5', 3'-nucleotidase, cytosolic)
- NT5C1A (5'-nucleotidase, cytosolic IA)
- NT5C2 (5'-nucleotidase, cytosolic II)
- NT5E (5'-nucleotidase ecto)
- NT5M (5',3'-nucleotidase, mitochondrial)
- NTHL1 (nth like DNA glycosylase 1)
- NUDT1 (nudix hydrolase 1)
- NUDT12 (nudix hydrolase 12)
- NUDT15 (nudix hydrolase 15)
- NUDT16 (nudix hydrolase 16)
- NUDT18 (nudix hydrolase 18)
- NUDT3 (nudix hydrolase 3)
- NUDT5 (nudix hydrolase 5)
- NUDT7 (nudix hydrolase 7)
- NUDT9 (nudix hydrolase 9)
- OGG1 (8-oxoguanine DNA glycosylase)
- PDE10A (phosphodiesterase 10A)
- PDE11A (phosphodiesterase 11A)
- PDE1A (phosphodiesterase 1A)
- PDE1B (phosphodiesterase 1B)
- PDE2A (phosphodiesterase 2A)
- PDE3A (phosphodiesterase 3A)
- PDE3B (phosphodiesterase 3B)
- PDE4A (phosphodiesterase 4A)
- PDE4B (phosphodiesterase 4B)
- PDE4C (phosphodiesterase 4C)
- PDE4D (phosphodiesterase 4D)
- PDE5A (phosphodiesterase 5A)
- PDE7A (phosphodiesterase 7A)
- PDE7B (phosphodiesterase 7B)
- PDE8A (phosphodiesterase 8A)
- PDE8B (phosphodiesterase 8B)
- PDXP (pyridoxal phosphatase)
- PGD (phosphogluconate dehydrogenase)
- PGLS (6-phosphogluconolactonase)
- PGM2 (phosphoglucomutase 2)
- PLA2G4A (phospholipase A2 group IVA)
- PLA2G4C (phospholipase A2 group IVC)
- PLA2G4D (phospholipase A2 group IVD)
- PLA2G4E (phospholipase A2 group IVE)
- PLA2G4F (phospholipase A2 group IVF)
- PLCG1 (phospholipase C gamma 1)
- PLCG2 (phospholipase C gamma 2)
- PNLIPRP2 (pancreatic lipase related protein 2 (gene/pseudogene))
- PNP (purine nucleoside phosphorylase)
- PNPLA8 (patatin like domain 8, phospholipase A2)
- PON1 (paraoxonase 1)
- PRDX6 (peroxiredoxin 6)
- PRTFDC1 (phosphoribosyl transferase domain containing 1)
- PTEN (phosphatase and tensin homolog)
- PTPMT1 (protein tyrosine phosphatase mitochondrial 1)
- RPE (ribulose-5-phosphate-3-epimerase)
- RPEL1 (ribulose-5-phosphate-3-epimerase like 1)
- RPIA (ribose 5-phosphate isomerase A)
- SAMHD1 (SAM and HD domain containing deoxynucleoside triphosphate triphosphohydrolase 1)
- SMPD1 (sphingomyelin phosphodiesterase 1)
- SMPD3 (sphingomyelin phosphodiesterase 3)
- SMPD4 (sphingomyelin phosphodiesterase 4)
- SMPDL3A (sphingomyelin phosphodiesterase acid like 3A)
- SMPDL3B (sphingomyelin phosphodiesterase acid like 3B)
- SMUG1 (single-strand-selective monofunctional uracil-DNA glycosylase 1)
- SYNJ1 (synaptojanin 1)
- TALDO1 (transaldolase 1)
- TDG (thymine DNA glycosylase)
- TKT (transketolase)
- TPI1 (triosephosphate isomerase 1)
- UNG (uracil DNA glycosylase)
- UPP1 (uridine phosphorylase 1)
- UPP2 (uridine phosphorylase 2)
- XDH (xanthine dehydrogenase)

Link: http://amigo.geneontology.org/amigo/term/GO:0046434
